Organism: Homo sapiens
Source: Probes & Drugs

Targets (7):
- LCK (LCK proto-oncogene, Src family tyrosine kinase): biochemical pActivity 5.19
- NTRK1 (neurotrophic receptor tyrosine kinase 1): biochemical pActivity 5.9
- MAP3K10 (mitogen-activated protein kinase kinase kinase 10): biochemical pActivity 5.8
- FYN (FYN proto-oncogene, Src family tyrosine kinase): biochemical pActivity 5.47
- MAP3K11 (mitogen-activated protein kinase kinase kinase 11): biochemical pActivity 7.26
- KDR (kinase insert domain receptor): biochemical pActivity 5.38
- MAP3K9 (mitogen-activated protein kinase kinase kinase 9): biochemical pActivity 6.99; cellular pActivity 6.9

Compound: CEP-5104
